# CD8+ T cell, Blood, Chronic lymphocytic leukemia

Organism: Homo sapiens
Source: CellMarker 2.0
Tissue: Blood
Condition: Chronic lymphocytic leukemia

Marker genes (2):
- CD3: experiment (PMID 30906665)
- CD8A (CD8 subunit alpha): reported as CD8; experiment (PMID 30906665)

Cell Ontology: CL:0000625
Papers: Multiparametric analysis of CD8 + T cell compartment phenotype in chronic lymphocytic leukemia reveals a signature associated with progression toward therapy. Oncoimmunology 2019 (PMID 30906665)
